tube morphogenesis (GO:0035239)
Drosophila melanogaster, FlyEnrichr library GO Biological Process GeneRIF

Set type: genes linked to the term through PubMed papers that mention both

Genes (11):
- crb (crumbs)
- Egfr (Epidermal growth factor receptor)
- Idgf1 (Imaginal disc growth factor 1)
- Idgf2 (Imaginal disc growth factor 2)
- Idgf4 (Imaginal disc growth factor 4)
- Idgf6 (Imaginal disc growth factor 6)
- Mmp1 (Matrix metalloproteinase 1)
- Mmp2 (Matrix metalloproteinase 2)
- mthl5 (methuselah-like 5)
- serp (serpentine)
- tyn (trynity)
